Organism: Mus musculus
Source: miEAA, GO Annotations indirect mature

microRNAs (2):
- mmu-miR-1953
- mmu-miR-382-5p

microRNA set: L-lysine catabolic process (GO:0019477)
